# COMPOUND 38 [PMID: 20817473]

Organism: Homo sapiens
Source: DGIdb

Targets (4):
- AURKA (aurora kinase A): inhibitor; GuideToPharmacology
- AURKB (aurora kinase B): inhibitor; GuideToPharmacology
- AURKC (aurora kinase C): inhibitor; GuideToPharmacology
- STK4 (serine/threonine kinase 4): inhibitor; GuideToPharmacology
